# T cell, Undefined, T-cell Acute Lymphoblastic Leukemia

Organism: Homo sapiens
Source: CellMarker 2.0
Tissue: Undefined
Condition: T-cell Acute Lymphoblastic Leukemia

Marker genes (2):
- CD5 (CD5 molecule): experiment (PMID 1697192, 1698878)
- Terminal deoxynucleotidyltransferase: experiment (PMID 1697192, 1698878)

Cell Ontology: CL:0000084
Papers: Flow cytometric identification of intracellular antigens: detection of minimal residual leukemia. Bone marrow transplantation 1990 (PMID 1697192) | Detection of minimal residual T cell acute lymphoblastic leukemia by flow cytometry. Journal of immunological methods 1990 (PMID 1698878)
